Internalization of ErbB1
Mus musculus, NCI-Nature Pathway Interaction Database, Enrichment Map gene sets

Note: members projected from human orthologs

Genes (36):
Amph, Arhgef7, Cbl, Cblb, Chmp3, Dnm1, Egf, Egfr, Epn1, Eps15, Grb2, Hgs, Hras, Itsn1, Kras, Lrig1, Nras, Pik3ca, Pik3cb, Pik3r1, Ptk2, Rab5a, Raf1, Sh3gl2, Sh3kbp1,
Shc1, Sos1, Spry2, Src, Stambp, Synj1, Tsg101, Ube2d1, Ube2d3, Usp8, Zfyve28
